increased urine beta2-microglobulin level
Mus musculus, Mouse Genome Informatics, Mammalian Phenotype annotations of single-gene genotypes

greater than the normal amount of beta2-microglobulin in the urine; may indicate renal tubule disease, drug-induced renal toxicity, heavy metal-induced renal disease, lymphomas, leukemia, or myeloma

Identifier: MP:0011556
Parent terms: is a increased urine microglobulin level

Genes whose perturbation gives this phenotype (2):
- Clcn5 (chloride channel, voltage-sensitive 5): Clcn5<tm1Tjj>/Y PMID:11099045
- Gprc6a (G protein-coupled receptor, family C, group 6, member A): Gprc6a<tm1Ldq>/Gprc6a<tm1Ldq> PMID:19050760
